Organism: Mus musculus
Source: miEAA, GO Annotations indirect mature

microRNAs (28):
- mmu-miR-1195
- mmu-miR-363-5p
- mmu-miR-3475-3p
- mmu-miR-5114
- mmu-miR-3961
- mmu-miR-3089-5p
- mmu-miR-466o-3p
- mmu-miR-466f-3p
- mmu-miR-804
- mmu-miR-128-3p
- mmu-miR-1199-5p
- mmu-miR-876-5p
- mmu-miR-298-5p
- mmu-miR-3082-5p
- mmu-miR-362-3p
- mmu-miR-339-5p
- mmu-miR-546
- mmu-miR-5135
- mmu-miR-329-3p
- mmu-miR-466m-3p
- mmu-miR-665-3p
- mmu-miR-466i-3p
- mmu-miR-10b-5p
- mmu-miR-5133
- mmu-miR-706
- mmu-miR-122-5p
- mmu-miR-709
- mmu-miR-10a-5p

microRNA set: chorion development (GO:0060717)
